# MP:0011353 expanded mesangial matrix

Organism: Mus musculus
Source: Enrichr library MGI Mammalian Phenotype 2017
Set type: genes associated with a phenotype

Genes (31):
Pdgfb, Kirrel1, Magi2, Col4a4, Pik3c2a, Vegfa, Esr1, Gne, Itga1, Cd2ap, Syk, Bcl2l11, Hprt1, Lepr, Was, Lcat, Bcl2, Wt1, Lep, Clu, Nphs1, INS, Nos3, Nphs2, a,
Col4a3, Fas, Agt, Col18a1, Cfh, Apoe
